GOBP_REGULATION_OF_PHOSPHOLIPASE_C_ACTIVATING_G_PROTEIN_COUPLED_RECEPTOR_SIGNALING_PATHWAY
Homo sapiens, MSigDB 2026.2.Hs, GO biological process

regulation of phospholipase C-activating G protein-coupled receptor signaling pathway

Exact source: GO:1900736

Members (9):
GRP, F2, PRKD1, INPP5A, CHGA, BICD1, PKD2, RGS2, NRXN1
